cytoskeleton (GO:0005856)
Caenorhabditis elegans, WormEnrichr library GO Cellular Component GeneRIF Predicted zscore

Set type: genes predicted for the term from their co-expression with genes already linked to it

Genes (200):
afd-1, lin-59, ced-11, pqn-87, R04E5.8, F26F12.3, rbr-2, F52G3.1, ncam-1, magi-1, mig-38, csk-1, pis-1, cam-1, lron-11, dip-2, aex-3, spc-1, chd-7, ddr-2, pac-1, sup-37, gpb-1, hmp-1, lst-6,
che-3, mel-11, tam-1, dep-1, dpy-21, sax-3, vab-1, mrck-1, ten-1, cdh-1, B0198.3, pop-1, crb-1, gogo-1, arrd-4, syd-2, let-526, plx-1, zoo-1, cbp-1, ttyh-1, daf-3, pqn-41, din-1, lrk-1,
set-26, ddr-1, src-1, fmi-1, mig-15, grdn-1, nsy-1, unc-40, rpm-1, tag-278, shn-1, zfh-2, toca-1, plx-2, apa-2, K09F5.6, sma-1, snrp-200, rig-4, zfp-1, let-711, rga-9, cfi-1, dpy-27, coh-1,
hbl-1, wnk-1, unc-33, C06B8.7, alg-1, dys-1, ajm-1, F39C12.1, gap-2, F14B4.1, ncx-3, spat-3, daf-19, elks-1, ceh-44, bug-1, aat-3, jac-1, clec-78, tol-1, unc-84, egl-30, F07C6.4, madd-2, zag-1,
sdn-1, mep-1, syg-2, osg-1, sor-1, syd-1, lrp-2, nlr-1, lin-17, rig-1, pkn-1, set-19, ebax-1, ptp-3, chts-1, lgl-1, R09E10.5, sma-9, fln-2, nab-1, ldb-1, baz-2, dlg-1, wdfy-3, dex-1,
igcm-3, D2005.6, ssl-1, pqn-65, unc-44, mig-10, Y64G10A.7, F54C8.6, F47G4.4, unc-5, cdh-4, Y43F8C.3, F10G8.8, vps-50, sam-10, lam-2, efn-4, dgn-1, K10C3.4, Y39G10AR.11, syg-1, mbk-2, C52B9.8, egl-27, slo-1,
unc-34, mtm-5, cdh-3, fmil-1, pqn-15, sup-26, jmjd-3.1, F53B3.5, Y75B8A.6, hlb-1, sax-7, anoh-2, unc-73, pbrm-1, bet-2, set-16, scd-1, chd-3, cdh-9, pqn-80, miz-1, hmr-1, unc-70, gei-8, hrpr-1,
T09B4.5, lrch-1, dpy-22, cnt-2, rbc-1, egl-46, unc-16, tln-1, cls-3, F46H5.4, gei-4, W03G11.4, rga-2, gck-4, unc-53, nurf-1, ZK287.1, ephx-1, daf-1, max-1, rin-1, ptp-1, ogt-1, mab-20, myrf-2
